Curated Gene Ontology annotations of one organism
Evidence codes: EXP inferred from experiment; ISS sequence or structural similarity

extracellular region (cellular component, GO:0005576)
- C0HJB4 (U-homostoxin-Hdu1a): located in, EXP PMID:23727489

nematocyst (cellular component, GO:0042151)
- C0HJB4: located in, ISS

Organism: Homostichanthus duerdeni
